Organism: Homo sapiens
Source: Enrichr library Rummagene transcription factors
Set type: gene sets mined from supplementary tables of open-access papers
Resource: https://rummagene.com/

Genes (50):
ACSF3, ANKRD11, APRT, BANP, CA5A, CBFA2T3, CDH15, CDK10, CDT1, CHMP1A, CPNE7, CTU2, CYBA, DBNDD1, DEF8, DPEP1, DRC4, FANCA, GALNS, IL17C, JPH3, KLHDC4, MAP1LC3B, MAP1LC3B2, MC1R,
MVD, PABPN1L, PIEZO1, PRDM7, PRDM9, RNF166, RPL13, SLC7A5, SNAI3, SPATA2L, SPATA33, SPG7, SPIRE2, TCF25, TRAPPC2L, TUBB3, VPS9D1, ZC3H18, ZCCHC14, ZFPM1, ZNF267, ZNF276, ZNF469, ZNF836, ZNF841

Gene set: PMC7592539-12885 2020 7456 MOESM4 ESM.xlsx-Sup TableS3 LMS Del Genes Conf-16Q24 3 TP63
Study: PMC7592539
